Organism: Homo sapiens
Source: Harmonizome dataset GWASdb SNP-Phenotype Associations
Set type: phenotype
Association: gene-phenotype associations by manual GWAS curation
Measurement: genetic association by data aggregation from genome-wide association and other genetic association studies

Genes (1637):
HYDIN, ACKR1, IFI16, ERG, CFAP45, ITGA4, FCRL5, VSIG8, ASH1L, GSDMA, EPS15L1, ETV3L, KIRREL1, DAP3, MEF2D, DOCK4, OLFML2B, FCER1A, MSTO2P, SHC1, CDK6, PEAR1, NAALAD2, HNF1A, CD1E,
OR6N1, SPTA1, STXBP6, NOS1AP, NTRK1, ATP1A2, CXCL2, LOC100506403, TTC24, ATF6, FCRL2, AIM2, LINC00578, OTUB1, ZBTB7B, CADM3, DDR2, ARHGEF11, NCSTN, FCRL3, RIT1, CD84, CNTNAP5, FCRL4, ACOXL,
KCNH5, ADAR, ATP1A4, FCRLA, NUF2, GABBR2, KCNJ10, DYNC2H1, CCDC81, LRRC71, KCNN3, KRTCAP2, VANGL2, DARS1, SV2A, RAB38, S100A1, S100A2, A2ML1, ILF2, FAM194C, QKI, NPR1, CKS1B, PTGS1,
EPHB1, COL4A3, DPY19L1P1, OR6K3, VPS41, MARK1, MYO5B, GPR137C, FCRL1, SLAMF9, CCDC102B, TAS1R1, SLC28A3, PYHIN1, ABLIM1, CREB5, PACRG, SLC2A12, RETREG2, SYT11, CELF2, CWC15, ETV3, GPAT4, GNAL,
GLCCI1, PMVK, FAM135B, PSD3, IGSF9, OGDH, SF3B4, SMCP, PGLYRP3, PRKCH, SLC9A4, AQP4-AS1, OTUD7A, DGKB, CD5L, SNHG29, DOCK2, SMG6, THSD7B, RBM20, PIGM, SORCS3, DHODH, OR51E2, ST6GAL1,
WDR86, HLA-DQA1, ARID5B, LACC1, GGT1, HLA-DPB1, RPL22L1, HLA-DPA1, LNPEP, IKZF1, IPO8, GPX2, PTPRD, SH2B3, IRF8, CSMD1, TSBP1, CCND3, LUC7L, GPATCH4, TNPO3, GLIS3, SLC22A12, CCDC122, NRXN2,
SMC1B, ERAP1, SMG7, ASTN2, SNAPC4, ROBO2, HLA-B, RYR2, SP140, LIPC, KCTD10, ERGIC1, RBFOX1, FAS, MED4, TMPRSS6, GOLGB1, MGAT3, ENTPD3, CNTNAP2, SLC2A9, CDH13, ALPL, TNFRSF13B, SMARCB1,
ABI3BP, IL10, TNFSF15, ABO, G6PD, PDZD2, SLCO1B1, GEN1, NDUFA13, WWOX, PEX6, CDH4, PSORS1C1, IRF4, GNB1L, GPC6, TTK, JAK2, SLF2, FAM20A, RORA, FGD6, FOXP1, ESRRG, HFE,
SYN3, SGCZ, MCPH1, SPRED2, CRHR1, GFRA1, THRB, JAKMIP1, RBM39, CTIF, POU6F2, DSCAM, ABCC3, PCDH15, LRRC4C, IL13, VRK3, MRPS17, SHLD1, SBF2, MICA, TBC1D22A, ASIC2, RCL1, HLA-DQB1,
TGM5, SORCS2, CADPS, IQGAP2, CTNNA2, KIAA1328, PLCG2, ERC2, EEF1D, APOBEC3B, RIPK2, CEBPE, FAM162A, WNK1, NKAIN2, BCAT2, ARHGAP15, LAMA2, MB21D2, NMRAL1, SLC39A11, CNTN5, PNPLA3, ELMO1, FILIP1,
MSH3, ARHGDIB, PRKN, C6orf15, NDUFV3, ALPK3, BAK1, ANXA11, PDE4D, ARHGEF28, FLNB, TNFSF13, XPO7, GPLD1, AAA1, GPR158, KCNMB2, CACNA1I, GPR161, DDC, LPCAT1, VARS2, INTS9, POLR1HASP, PLA2G4C,
GCKR, EYS, TMEM128, STAT4, CALHM2, PDCD11, PYGM, ERCC3, TERT, RAB23, MRPL14, AKNAD1, LHPP, PCSK6, SSR1, DOCK7, GEMIN4, TLCD3A, BBS2, TNS3, MAGI2, CERS5, GATAD2A, CPNE8, DNAH5,
LBP, GATA3, CHODL, ANKIB1, ARMC9, PSMD3, ANO2, EPS8L2, MAGI1, EBI3, MAML2, CARINH, IRAK2, NTRK3, IL33R, PPP2R2B, SCHIP1, CA10, TAF1B, PCDH9, TMEM156, CACNA2D3, SLC8A1, CCHCR1, DCC,
ARHGAP44, TNFRSF1A, CCSER1, LDLRAD3, ABCG2, SPTLC3, BLK, WDFY4, BEST3, DLGAP1, NRCAM, CLRN2, HSD17B12, ALDH1L2, MBNL1, FOXN3, RABEP1, PHACTR2, ABCF2, HLA-DRA, MCOLN2, PLCB4, RDH10, C1orf115, ANKFN1,
EGFR, CARD8, SORBS2, AGBL4, THSD4, PLCB1, RPTOR, EBF1, EHD4, SDK2, SEPHS1, EIF4E3, ERC1, RELN, SPATA13, DAB2IP, TSPAN5, KCNJ3, DNAH14, TMCO4, AGAP1, RIMBP2, DNMT3B, TMPRSS4, SHISA9,
ABCG1, PPP2R2C, ODF2L, N4BP2, CRIM1, UNC5C, DLG2, CDKN2A, BRCA1, RAB5C, PRKD1, DENND1A, THSD7A, PRTG, LRRC8B, ITGB2, TACR1, HLA-F-AS1, GPC5, SLC13A1, PRCP, KIF26B, PRKCE, ADCY10, FRMD4A,
DAB1, KYNU, STAT6, GP1BA, NALF1, PTPRM, RAMP1, USP13, UROS, RBFOX3, KCNQ5, LOC284294, DISC1, BCL2, ARHGEF19, WNT3, NCOA4, TTC7A, MARCHF8, SPEF2, MATN2, SLC24A3, CTSH, SLC7A8, RAB31,
DCTN5, ZNF536, SCARA5, MACROD2, NCK2, PTPRJ, TTC21A, PIP4K2A, EPB41L2, TAP2, FTCDNL1, OSBP2, ULK3, HS3ST2, LRIG1, ADAMTS18, LOC100129620, ARHGAP18, JAKMIP3, NFASC, PIGF, ENTPD1, SPRYD4, ATXN1, PACSIN2,
PTGR1, SORBS1, MOG, CRYL1, WLS, BTNL2, B4GALT1, GAS7, ATP6V1G3, ANGPT1, ALDH9A1, THPO, GPM6A, DOT1L, VAV3, DENND1C, KAZN, TRIM26, P4HA3, HSF2BP, TMEM129, ZNF207, ST8SIA6, GRM7, MACC1,
NCOR2, GAK, ANK3, ARHGEF15, TOM1, MDC1, LPP, MDGA2, CASC15, MIR100HG, SMG1, EGFLAM, RSU1, SEC16A, NRG3, PRKAG2, CASR, ADAM23, PCNX2, UBASH3A, TMEM132D, PTBP3, ATG10, ZNF486, SLC14A2,
SLIT1, C12orf42, DACH1, CMAHP, ST6GALNAC3, ZNF804B, TNS1, FGGY, BMPER, TMEM131L, NTNG1, C13orf42, VEPH1, MAPK4, CNTN4, TBC1D7, TACR3, DOK6, HCP5, COL4A2, SLIT3, CELF3, PTGER3, LARGE1, POLE4,
UTP6, CRPPA, KIF24, PDSS2, LEF1, SPAG16, RBMS1, ZNF365, TEX2, TRHDE, TRPV4, ARB2A, RASSF5, HDAC4, TECPR1, IGFLR1, SCUBE1, GAS2, LOC100287651, KCNIP4, USH2A, LINGO2, ME3, MTSS1, C9orf153,
NLRC4, SLC30A6, PTPRE, TIMM23, PRKCZ, NAV1, TRAF5, RD3, ATF3, RABGAP1L, TEKTL1, IFIH1, LCP1, ZNF473, CHD2, UMODL1, ABCA10, ALDH2, RNF220, FOXJ3, INSC, ITGAL, LRP1B, CSMD2, MAP2,
ASB3, LOC100130357, KMT5B, GPX6, SNX7, ESR1, KLRC4, ZNF91, ITGB5, LHFPL6, CCDC3, ZDHHC2, AGBL1, ARHGEF10, P2RX7, FHDC1, LOC100128988, ZFP3, AOX2P, XYLT1, SHCBP1, SFMBT2, NCKAP5, LINC01551, BSPRY,
TRPV2, ANKS1B, OR52E4, CDHR2, CLIC5, FSTL5, CENPO, CLDN10, HIGD1C, COL14A1, N4BP1, TMEM221, TAMM41, RANGAP1, FBXO11, PTPRT, KCNH6, ABCA1, DNMT3A, KHDRBS3, PREX2, EFCAB11, MICU1, LDB2, MDN1,
ALPK2, DNER, LINC00469, ACAP1, FARP2, DYRK1A, APP, CDH11, RGS22, RTN4RL1, UBAP2L, BCAS3, PCP4, SNRNP70, TMEM132C, MRPL52, AKAP9, NFATC1, DIAPH3, LRRC66, ASB2, PRKG1, SCAMP2, UNC13C, LOC339166,
NRROS, ARHGEF18, TAPBPL, PPAT, IFI44L, GPX5, NHERF1, RCHY1, VWF, ACTR3, TYR, HBA1, PRMT8, DENND4A, STXBP5, TNFRSF18, TMEM79, CASP8, DIRC3, NAV2, SLC29A1, ZNF423, CPQ, AGR2, MALRD1,
ARSB, CDCA7L, AUTS2, COX7B2, CDC42BPA, PTPRN2, CHMP2B, TNRC18, BRD2, QRSL1, GRB10, ADARB1, PSORS1C2, RGSL1, ABL1, TRAPPC8, C10orf90, PKHD1, LUZP2, FMN2, FRMD6, PLEKHD1, EPHA4, SOX2-OT, PRKD2,
PREP, C9orf72, GSTM3, FGF1, NUP93, LINC02389, USF1, KAT6B, SGMS1, ADGRA2, COPZ1, DRD2, FGD4, DDAH1, SEZ6L, TENM2, CPA6, NGFR, TUSC3, NAT9, PRUNE2, PDE11A, HS6ST3, GRIK2, KCNB2,
WNT7A, CSF1R, TFCP2L1, BRAP, TRPM8, AKAP6, ZNF582, MYRIP, LOC100128554, MTPAP, ZNF608, MAD1L1, MMP14, TAF8, ATXN3, RASGRP1, STPG4, EOGT, AKAP13, MDH1, TNR, GABRB3, ATF5, GRK5, RDX,
RORC, PDGFC, CBY2, TTC3, GNA14, ARID1B, BTRC, CRBN, HECW1, PHF24, HK1, KDM4C, SETX, GFRA2, RFX2, PYGL, BACH2, PREPL, SAXO1, SAMM50, RPGRIP1, FCAMR, ZNF385D, IL23R, C11orf21,
MYO10, PKN1, GABRA4, NTM, BMPR1B, MYO1D, FAM219B, MPI, FAM13C, LOC284395, MORN1, PLXDC2, SGCB, NRDC, ARHGAP17, EEF1G, PLEKHA8P1, ZFTRAF1, FOXH1, DPYD, USP28, TRIM21, CELF4, MCU, PRTFDC1,
PDE1C, MYOM2, AIG1, PEBP4, PPFIA2, FBXL2, EFCAB13, TMEM229B, PAFAH1B1, GLRA3, ZNF559, ABCC4, ZFYVE19, TP63, C10orf88, PLSCR4, TNNT3, MUC22, RCVRN, UGT1A1, SLC35D4, DPEP1, RMDN2, ATRN, LAMB1,
UBE2L3, DNAH17, ALDH7A1, IQCB1, CPEB4, YIPF7, GTF2H1, ACLY, NCAPD2, AK5, SPRYD7, LIN52, UQCC5, QPCT, WDR72, FBLN1, CFAP61, L3HYPDH, SPTLC2, KDM4D, ALAD, HLA-DQB2, GALNTL6, PRPF6, PLGRKT,
TAX1BP1, KHNYN, RIN3, SOX5, TYW1, VASP, SLC38A10, RPS11, CALN1, FBXW8, PRH1-PRR4, NBEA, CCDC174, NDUFAF2, MICB, LOC400794, EMC8, COL13A1, LRP2, TEKT5, PARP9, POC1B, TYMP, RECK, RAD50,
CDKN2B-AS1, RNF32, SLC25A16, POLR1A, SPG7, TSEN2, ABHD12, CCDC162P, LRGUK, CNPY4, KPNA1, CEP89, PKHD1L1, GALNT18, KIAA1217, MCTP1, SEC31A, MEIOB, MAP1LC3B2, ASPA, COL24A1, KLHL23, PPIL3, RYR3, IL4R,
MCM3AP, CDH23, C21orf91-OT1, STYXL1, RNASET2, GRIA4, HLA-C, TFR2, CHN2, CETP, DDR1, CDKAL1, PM20D2, HSPBAP1, APCDD1L, WDR35, EEF1AKMT3, CENATAC, KIDINS220, FXR2, LINC00299, CLEC16A, CENPQ, RPA2, HIVEP3,
ZNF117, MUCL3, HLA-DOB, PTPN1, DNAAF9, TTI2, ADTRP, SLC7A7, SNORD48, MX1, BAZ1B, GABARAPL2, TESK2, ABHD10, EIF2AK1, ZNF148, ITGB3, PRKAA2, SENP3, ZNF230, GRIA1, LRRTM4, EGF, CEP131, SH2D3A,
MAP3K1, MMP26, FOXP2, HDLBP, SP4, CGGBP1, SNTG1, RELL1, ARMC3, HLA-A, FER1L4, DDX39B, RHOQ, BTBD8, TRERF1, LRP1, CLRN1-AS1, RALGAPA2, TRA2A, CDKL1, GALP, ZBTB39, LOC284837, SURF4, TYMS,
C4orf33, MTX3, SOCS5, TRIM5, WWP2, VAV2, NEIL2, ITGA11, NCAPH2, STAB2, ELL2, EPAS1, SLCO3A1, WDR36, IL2, ZBTB25, SLCO1A2, KLB, PLAC9, SAR1A, EPO, MMP25, NDUFAB1, ATG2B, EXOSC7,
GIPC2, VAV1, TEP1, SNX29, LTA, UEVLD, HCG18, MATN4, CCDC170, NCOA3, NTMT2, LOC729911, SMYD1, SMYD2, SLC22A5, TBXAS1, SHISA6, EPS15, DGKZ, SBF1, IGF2BP3, CACNB1, LOC286190, PAX5, COL19A1,
GLI3, CCDC40, PARVB, UBE2R2, NELL1, TSPAN10, SLFN5, RNF175, FBLN5, ALS2CL, COL26A1, C1QTNF3-AMACR, LEPR, NFKBIL1, OSTF1, BAALC, TRIM6, SKI, TNXB, ALPK1, NMNAT1, KCNE4, RTCB, FCRLB, WDR41,
SOCS6, LOC100507616, GNA12, CD69, ATXN2L, NUP210, LRRC23, PIGN, CPEB1, ABI3, TOPAZ1, LOC100505940, ETV6, SKIC2, CDK18, LBR, PLD5, EIF2B4, REC114, ZNF333, GRIK4, AHCY, KDELR3, SLC6A17, AFAP1,
CALCR, CEP72, DCPS, CLASP2, AHI1-DT, HMGXB3, UBA6, TMF1, DHDDS, RNF14, CYFIP2, ABL2, ACO1, TGFA, TMEM182, SLC8A3, NSMAF, SLC26A3, FMNL2, RIT2, PIK3AP1, FRY, CNTN1, PDE4B, SUCLG2,
TSGA10, SH3GL2, RALYL, ZNF607, UFSP2, LOC100133286, MSANTD2, ATP6V1G2, NMT2, OSBPL3, EAF2, SLC51A, BCL2L12, ATP6V1G2-DDX39B, PLCL1, MTUS2, EFCAB6, GRM3, CNN1, MPRIP, LOC100132735, CCDC180, GPA33, CFAP77, CLPB,
SYT9, ABCB9, DNAH10, TAF3, LRMDA, LMBRD2, RPS6KA4, CACNA1E, ABCC6, DNAL4, CEP170B, BEND7, UPP2, NUAK2, MAP3K5, CTSS, HLA-F, SFTA2, CIITA, PTAR1, CDC42BPG, ZFAND4, SIK2, SNTG2, TMEM255B,
NPFFR1, TBC1D14, IGFBP7, HUNK, SYNGR1, MON2, TTLL2, VRK1, LOC100132731, LOC643962, HRH1, TENT2, DNASE2B, TEK, PROX2, TBC1D10A, DPP10, TMC3, GNPTAB, PPTC7, UTRN, GSDMB, ITIH1, RAB2A, VPS13C,
LOC100133207, PARD3, SMAD6, EMC9, PNOC, PTGFR, PLCH1, PRICKLE2, BORCS8-MEF2B, PTPRR, S100B, RAB3C, MEGF10, UBAP2, CPSF2, FAM234A, HLA-H, APTX, STYK1, CNDP2, SGPP2, TRAPPC9, KLHL32, CHTOP, CPS1,
SEC61A2, ARMS2, AHRR, GNG2, ULK4, PLPP3, ADAM12, BRWD1, CRCP, EIF3L, POU5F1, RASAL1, SLC19A4P, HLA-J, RGS3, RAD51, KLRK1, CIT, RBM6, LOC645177, PEAK1, CSGALNACT2, HCG27, TBCA, ABR,
MARCHF1, CLIP2, AGA, PLEKHA4, ITGA2, ANGPT4, XAB2, TRMT10C, MTAP, MICAL2, MEI1, TCP11L1, CLN8, SCN9A, MSI2, SLC7A2, IL1RN, TBC1D1, ALDH3A2, LY86-AS1, FAM151A, FRMD5, GALNT15, FOXRED1, TBC1D31,
SUPT3H, TTLL5, PPA1, MICAL3, TAFA1, SGCG, WWC1, KATNB1, ZNF501, ZNF10, ARFGEF1, GALNT1, SPMIP2, FNDC3B, SLC6A6, GFM1, CD86, UBP1, NSMCE2, GRIK1, GPR75-ASB3, YES1, LPAR1, FAM184A, BFSP1,
SHANK1, SLC22A23, MANBA, MCF2L2, PCNP, PCNX1, RALB, PAK6, CHST14, VIRMA, DISP2, SMARCA4, LOC339975, PAIP2B, CARD14, MAK, TMTC4, INTS3, RARB, NMNAT2, GRIN2A, ZC3H13, CDK19, SNF8, IL40,
DAG1, IL4I1, CDA, C6orf52, FYB2, MUTYH, TMEM35A, DDX18, LAMC3, NRP1, SMOC2, ZNF132, LOC647323, CHST11, TPK1, NRXN3, CHD9, ADAMTSL3, ERBB4, PXDNL, CYP2C8, UROC1, CCT5, ZNF471, PPP2R1B,
NEGR1, GABRR2, CSTA, RASGEF1A, CNOT2, YJU2B, ITPR2, CTNND2, HAND2-AS1, RFC3, TCF12, LOC100507002, ATF2, IGF1R, TTC27, HTR1F, ZNF146, FIG4, NSD1, PLCL2, GABRG2, AVEN, PPP1R10, ENPP1, PYCR2,
LOC440600, MTCL1, USP45, SPINT2, SCAI, USP48, CRX, FLJ16171, IL26, PAX2, SCNN1A, NUP62, CAMTA2, SHROOM3, FGD3, SLX9, SEMA3C, POLR1E, JARID2, FRK, APOC1, KIAA1671, FGF12, LPA, GRIN2B,
RPS6KA2, PCDH7, DEUP1, SDHAF3, CADM1, NLRP2, P2RY2, CHID1, GOSR2, MYH13, TP53TG1, RACK1, ANK2, MBOAT1, C12orf60, NHERF2, C19orf12, ERLEC1, XPO4, PDE9A, IL1R2, ACP6, PDZRN4, EDAR, LINC00486,
ABCA11P, VTI1A, FAXC, MS4A15, SLC36A1, ECT2L, WWTR1, HCG9, DNHD1, RUNX1, CACNG4, TMPRSS7, DNAAF10, C9orf43, KTN1, DCLK1, MEMO1, LINC00540, ARMC8, NME4, FANCA, UBR3, TIMMDC1, CD80, SMARCA5,
VSTM2L, KCNK5, C8A, LOC339298, C15orf40, NUTM1, RAB7A, GSK3B, CCDC42, LVRN, CCDC25, TREML2, KCNIP1, NOD2, FAM221A, CDCP1, BTBD9, TASOR, OR10J1, SRRM4, PENK, ACSL3, RGR, FAM169BP, ASTL,
TCP11L2, PAK5, SPATC1, SUN1, SRD5A3, EIF3E, C6orf89, ASS1, TFEC, NGEF, ZNF668, NPC1L1, GDE1, CDKN1A, HMOX2, AOX1, MAP3K3, RAB10, DGKH, PRNT, F13A1, ETV5, TBC1D15, MTHFD1, PTPDC1,
RASGRF2, IKZF5, OCA2, CATSPERD, LOC100287329, ACTN4, POLR1D, DAAM1, CFTR, MPPED2, KLK11, TMCC1, RAC2, MEGF11, ADGRB1, MACROD1, LIMCH1, GBA3, DOP1A, MLPH, PRR16, KIF13B, PTPRG, CARM1, RNF181,
CROT, AHI1, APBB2, TIMCC, OR51B5, CKMT2, CALD1, C19orf38, PKN2, NEBL, ACSBG1, FXYD5, ACACA, ARHGAP31, PCDHGC4, TRIM31, VPS13D, ALKBH8, SRL, SORCS1, SERPINB11, HS3ST4, GARIN1B, LOC339862, ABCC11,
CADM2, LOC729950, FYCO1, AKAP7, FARS2, ZDHHC21, RBFOX2, KIAA0825, CDH2, ILDR1, SETBP1, MAN1A1, KANK1, CDHR3, ZBTB7C, GPR180, CELF1, NPHP4, RCC2, SKAP1, GRM5, CAPSL, CACNA1A, FAT3, RBPJ,
AGTR1, MTERF4, WHRN, MAP6D1, RBM18, OSBPL10, ETFRF1, CDSN, ATP6V1E1, LOC728755, UBE2W, IQCJ, KCNB1, ELOVL6, ARPC1A, MYCBP2, ANLN, MIPOL1, PPM1L, FAM149A, CLMP, ZNF622, GLT1D1, YAF2, RMP64,
ZNF215, NPAS2, UBE2Q1, NDUFS8, IGSF10, CRYBG1, MYL2, MAP3K7CL, MEIS2, TPM4, BMPR2, LRRK2, TCF19, TANGO2, TBCD, NOS2, TXNRD2, RPH3A, TMEM165, NKAIN3, LYN, SAMD3, FAM111B, KIF16B, PDZRN3,
CPVL, MICOS10-NBL1, DCAF4, FAM163A, THADA, MAN2A1, NUP160, SPTBN1, UBE2D3, LRP5L, KMO, SCN3A, CSPP1, MAN2B2, LINC01621, PADI3, PARD3B, CFAP299, HPF1, CD38, FGF6, SGCD, ENTREP2, PELP1, SNAP25,
IRAK3, NXPH1, OSBPL1A, ABCC5, SGK1, SNCA, SLC9A9, SEMA3E, TOX, SRGAP1, CLOCK, TRMT9B

Gene list: abnormality of leukocytes
An abnormality of leukocytes. (Human Phenotype Ontology, HP_0001881)
Link: http://jjwanglab.org/gwasdb/gwasdb2/gwasdb2/go_trait/HP:0001881
